Curated Gene Ontology annotations of one organism
Evidence codes: ISS sequence or structural similarity

extracellular region (cellular component, GO:0005576)
- gh (Somatotropin): located in, ISS

hyperosmotic salinity response (biological process, GO:0042538)
- gh: involved in, ISS

response to L-arginine (biological process, GO:1903576)
- gh: involved in, ISS

response to peptide hormone (biological process, GO:0043434)
- gh: involved in, ISS

response to starvation (biological process, GO:0042594)
- gh: involved in, ISS

Organism: Pangasianodon gigas
